# GO0016264 gap junction assembly

Organism: Homo sapiens
Source: miEAA, miRWalk GO mature

microRNAs (16):
- hsa-miR-186-5p
- hsa-miR-7-5p
- hsa-miR-342-3p
- hsa-miR-296-3p
- hsa-miR-769-3p
- hsa-miR-155-5p
- hsa-miR-23b-3p
- hsa-miR-615-3p
- hsa-miR-206
- hsa-miR-671-3p
- hsa-miR-1-3p
- hsa-miR-193b-3p
- hsa-miR-34a-5p
- hsa-miR-335-5p
- hsa-miR-744-5p
- hsa-miR-222-3p
